protein import into mitochondrial intermembrane space
Candida parapsilosis CDC317, Gene Ontology annotations

The import of proteins from the cytosol across the outer mitochondrial membrane into the intermembrane space.

Identifier: GO:0045041
Synonyms: mitochondrial intermembrane space protein import; protein import into mitochondrial IMS; protein transport into mitochondrial IMS; protein transport into mitochondrial intermembrane space
Parent terms: is a mitochondrial protein import pathway
Aspect: biological process
Evidence codes: IEA electronic annotation

Genes annotated directly (1):
- CPAR2_806800 (coiled-coil-helix-coiled-coil-helix domain-containing protein): acts upstream of or within, IEA
